Organism: Homo sapiens
Source: KEA3, ARCHS4.coexp library
Content: genes co-expressed with the kinase across public RNA-seq samples

Co-expressed genes (300):
ABI2, ABL1, ACTG1, ACVR2B, ADAM9, ADAMTS7, ADGRL2, ADGRL3, AFAP1, AFDN, AGAP1, ANKRD13B, AP2B1, APC2, APP, ARHGAP21, ARHGAP33, ARK2C, ARVCF, ATAT1, ATP9A, AUTS2, B4GALNT4, B4GALT2, BASP1,
BCAR1, BOC, BRSK2, CACNG4, CACNG7, CADM4, CAMSAP1, CASK, CBARP, CBX1, CCDC184, CD151, CD276, CDC42BPB, CDH2, CDH24, CDH4, CDK5R1, CELF3, CELSR3, CHD4, CHD7, CHST3, CKAP4, CLIP2,
CNTFR, CNTN2, COL4A2, CRACD, CRB2, CRMP1, CSNK1E, CTNNA1, CUEDC1, DAB2IP, DACH1, DBN1, DCC, DCHS1, DCLK2, DDAH2, DDR1, DLGAP4, DPYSL3, DPYSL4, DPYSL5, DRAXIN, DTX4, DYNC1H1, DYNC1I2,
DYNC1LI2, EBF2, EBF3, ECE1, EFNB1, EFNB2, EFS, ELAVL2, ELAVL3, ELAVL4, EN2, EPHA2, EPHB3, EXT1, EXTL3, FAM171A1, FAM171A2, FAT3, FAT4, FBLIM1, FGFBP3, FJX1, FNBP1L, FOXA2, FOXB1,
FRMD4A, FSCN1, FZD2, FZD3, GAP43, GAREM2, GDAP1L1, GDI1, GLI2, GNA11, GNB1, GOLM1, GPC1, GPC2, GPR153, GPR161, GPR173, GPRIN1, GPSM1, GREB1L, GSK3B, GTF2IP1, HEPH, HNRNPA0, HS6ST1,
IGDCC3, IGF2BP2, IGFBPL1, IGLON5, IL17RD, ILDR2, INA, IRX1, ITGA3, JAG1, JPT1, KHDRBS1, KIAA1549, KIDINS220, KIF1B, KIF3C, KIF5C, KLHDC8A, LLGL1, LMX1A, LRRN1, MACROH2A2, MAGED1, MAGED4, MAGED4B,
MAP1B, MAP2, MAP4K4, MAP6, MAP7D1, MARCHF4, MARCKSL1, MATCAP1, MEGF8, MEX3A, MEX3D, MID1, MIDN, MMP14, MN1, MRC2, MSANTD3-TMEFF1, MTATP8P2, MTCL2, MTCL3, MTCO3P12, MYEF2, NBEAL1, NCAM1, NDN,
NEO1, NES, NIBAN2, NKAIN1, NLGN2, NNAT, NOVA1, NOVA2, NPAS3, NR2F1, NR2F2, NREP, NRP2, NSD2, NSG2, NT5DC2, NXN, PBX1, PCBP4, PCDH8, PCDHGB6, PCGF2, PEG10, PHF21B, PLCB3,
PLPPR3, PLXNA1, PLXNA2, PLXNA3, POU3F1, POU3F2, POU3F3, POU3F4, PRRC2B, PTMS, PTPRD, PTPRF, PTPRO, PTPRS, PXDN, RAI14, RBFOX2, RCN1, RCOR2, RFX4, RGMA, RGMB, RHBDL3, RND2, ROBO1,
RTL6, RTN4, RUFY3, SBK1, SCRN1, SCRT2, SDK2, SELENON, SEMA5B, SEPTIN11, SEPTIN3, SH3BP4, SH3PXD2B, SHROOM3, SMARCA4, SORCS2, SOX1, SOX12, SOX2, SOX21, SOX9, SRC, SRGAP3, SSBP3, ST8SIA2,
STMN1, STMN2, STMN4, STOX2, TAGLN3, TCAF1, TEAD2, TENM3, TENM4, TIMP2, TMEFF1, TMEM132A, TMSB10, TMSB15A, TMSB15B, TOX3, TRIM2, TRIM67, TRIO, TSPAN11, TSPAN18, TTC3, TTYH3, TUBA1A, TUBB,
TUBB2A, TUBB2B, TUBB3, UBE2R2, UBTD2, UCHL1, USP22, VANGL2, VAT1, VAV2, VIM, WIZ, WLS, XPR1, YWHAE, ZFHX4, ZIC1, ZMIZ1, ZNF423, ZNF428, ZNF532, ZNF536, ZNF608, ZNF618, ZNRF3

Kinase: EPHB2 (EPH receptor B2)
